Organism: Bos taurus
Source: Gene Ontology annotations
Aspect: molecular function
Evidence codes: IBA biological aspect of ancestor; IEA electronic annotation; ISS sequence or structural similarity

Genes annotated directly (4):
- G3X834: enables, IBA; IEA
- ASH1L: enables, IBA; IEA
- SETD4 (SET domain containing 4): enables, IBA
- SETMAR (SET domain without mariner transposase fusion): enables, ISS

Genes annotated directly: enables, IEA (6):
- KMT2D (lysine methyltransferase 2D)
- A0AAA9SSU7
- NSD3 (nuclear receptor binding SET domain protein 3)
- SMYD1 (SET and MYND domain containing 1)
- KMT2C (lysine methyltransferase 2C)
- PRDM9 (PR domain containing 9)

Genes annotated directly: enables, IEA; IBA (4):
KMT2A, SETD1B, SETD1A, KMT2B

Further genes annotated to more specific terms (3):
SMYD2, SETD7, SMYD3

GO term: histone H3K4 methyltransferase activity
Catalysis of the reaction: S-adenosyl-L-methionine + histone H3 L-lysine (position 4) = S-adenosyl-L-homocysteine + histone H3 N6-methyl-L-lysine (position 4). This reaction is the addition of up to three methyl groups to the lysine residue at position 4 of the histone H3 protein.
Identifier: GO:0042800
Synonyms: histone H3 lysine 4-specific methyltransferase activity; histone H3K4 methylase activity; histone lysine N-methyltransferase activity (H3-K4 specific); histone methylase activity (H3-K4 specific); histone methyltransferase activity (H3-K4 specific); histone-H3K4 methyltransferase activity
Parent terms: is a protein-lysine N-methyltransferase activity; is a histone H3 methyltransferase activity
Child terms with annotated genes: histone H3K4 monomethyltransferase activity (8); histone H3K4 dimethyltransferase activity (1); histone H3K4 trimethyltransferase activity (7)
